Sphaenorhynchus lacteus: curated Gene Ontology annotations
Source: UniProt-GOA
Evidence codes: EXP inferred from experiment

extracellular region (cellular component, GO:0005576)
- L0L3V3 (Frenatin 2.3S): located in, EXP PMID:24704757
- P0DQL2 (Buforin-2): located in, EXP PMID:30044391
